Tissue expression cluster 1: Choroid plexus - Transmembrane transport
Homo sapiens, Human Protein Atlas

Genes (267):
RGS3, TPGS2, SERPINF1, TTR, MSMP, CALCOCO2, AMPD2, MRPS21, TRPM3, HSBP1L1, AHCYL1, CLIC6, TMEM59, H4C15, TMEM208, DRC11, GRM8, NRN1L, AADACL4, CPXM2, NUDT9, SPAG1, GOLGB1, COX6A1, FADS2,
FOLR1, APOD, PRNP, TMCO1, DYNLT4, SLC28A3, GALNT11, SLC29A4, FAT1, SLC13A4, THADA, TXNDC15, WDR91, CWF19L2, GON7, ECRG4, CRPPA, LYPLA2, ABHD14A, PWP1, SLC12A4, SOD3, ENSG00000284969, TMEM222, CLDN2,
RAB13, CPT1C, CBX5, INPP5K, LGI1, RBM45, TYW1B, MSGN1, TMEM132A, HTR2C, GPR155, SLC39A12, EPHA8, MAPK4, GBGT1, TRPV4, CBR1, SERTAD1, IFITM3, CALML4, AIFM3, ZNF274, PLAC9, CA14, RIC8A,
DZIP1L, MFRP, GRP, ROR2, FARS2, GET1, LARS2, SPEF1, CNTNAP3B, H4C14, B4GAT1, ACYP1, REEP2, TPRG1L, TREX1, SLC22A17, OCA2, PMVK, DYNLT5, SAP30BP, PIP5K1B, EPHX4, PET100, RETREG2, MMP24OS,
SLC2A12, CEMIP, TMEM205, DNAJA1, COX7A2, GPR143, NME1, GNAZ, ME2, MPDU1, ATP2B3, SLC16A11, DNER, SLCO1C1, CLDN5, HSD17B14, RBBP8, FAM180B, TMEM132C, WFIKKN2, YIPF4, UBE2Q1, SLC6A20, SLC19A1, CRHR2,
TNFSF13, H2AC19, IFI6, TMX2, ATP13A5, MXRA7, PRLR, VMA21, FAM184A, LRRN2, SPIDR, BCO1, HSP90AA1, SLC18B1, PBXIP1, SYTL3, CIMAP1B, FDX2, PDLIM4, HVCN1, STAC, TAC4, SLC47A2, ETV3L, RHBDD2,
NELL2, CHI3L1, SHISA5, PCP4, PRODH, CSTPP1, PLD5, TMEM106C, FBLN1, CDKN2A, SUMF2, PHTF1, AC007325.2, PPP1R1B, B3GAT3, SMIM3, BATF3, TCOF1, ATP6V0B, PGF, ZNF211, COL8A2, ALG1, BTBD19, PHF14,
SYT17, GNG5B, STING1, SCG5, MSX1, ADTRP, STOX1, MRFAP1L2, CHD9NB, CTSF, ASMT, AQP1, CST3, AHCYL2, TERF2IP, MERTK, GABRA3, BMP4, MORN3, C1QTNF5, CCDC51, SYS1, POU5F1B, ENSG00000289491, CDKN1A,
FHIT, EDC4, TNFSF12-TNFSF13, TMEM14A, CCDC28A, CMKLR2, KCNA5, RPGR, FYB2, ARL6IP1, CA2, CDS1, COL9A1, NWD1, SLC4A10, TTLL9, TMEM17, ATOX1, UGT2A1, EPCIP, LMX1A, SYNE1, SLC35A1, BEST4, CCL26,
STIM2, FZD2, TRIM47, FGF16, CAB39L, MLF2, STC1, DYNLT2B, CD63, IGFBP6, SF3B2, VAT1L, KCNJ13, BCAP31, LGALS3BP, FADS1, SLC25A14, GLOD4, DGUOK, SLC5A5, NT5DC1, TRMT9B, P4HTM, VMO1, FZD8,
G6PC3, TSPAN3, RNFT2, SOSTDC1, CD59, SLC24A4, NFATC1, ADORA2B, ATP6AP1, TMEM98, ENPP2, TREML4, TMEM248, HACD3, TM2D2, SLC4A2, LIMS3
